Gene-disease associations from all sources, text mining included, DisGeNET
Organism: Homo sapiens

Secondary Chondrosarcoma: EXT1
Secondary Esotropia: KIF21A
Secondary Focal Segmental Glomerulosclerosis: ACTN4, EPAS1, TRPC6, CXCR4
Secondary Insomnia: ADORA2A, GABRB3, LMX1B, MEIS1
Secondary Raynaud's phenomenon: GAD1, HIF1A, HMOX1, CNTN3
Secondary anemia NOS: HAMP, EPO, P4HTM
Secondary angle-closure glaucoma: BEST1
Secondary angle-closure glaucoma - synechial: IFNG, IL2, IL6, TNF
Secondary antibody deficiency: PADI4, DHX40
Secondary carcinoma: TP53
Secondary caries: CTLA4, STPG4, CELIAC2
Secondary epilepsy: HMGB1
Secondary generalized epilepsy: IFNG, IL6
Secondary hyperaldosteronism: CLCNKB, DCT, REN, SLC12A3
Secondary hypercholesterolemia: LRP1, LRP6, LRP5
Secondary hyperlipidemia: LDLR
Secondary hypertriglyceridemia: LPL
Secondary hypoparathyroidism: PTH
Secondary immune deficiency disorder: IFNG, RAG1, TNF, IKBKG
Secondary male infertility: PRSS21
Secondary malignant neoplasm of adrenal gland: ALB
Secondary malignant neoplasm of heart: MDM2
Secondary malignant neoplasm of lymph nodes of neck: SYK, RAB25
Secondary malignant neoplasm of mediastinum: ERBB2, PGR, CRISP3
Secondary malignant neoplasm of pleura: EGFR, GATA3, FOXA1, KRAS
Secondary malignant neoplasm of prostate: PTEN, CD82, CXCR4, NDRG1
Secondary malignant neoplasm of rectum: CEACAM5, FLT1, PIK3CA, TUBB3
Secondary malignant neoplasm of small intestine: CCL25, CCR9
Secondary malignant neoplasm of spinal cord: ALK, GUK1, HGS
Secondary malignant neoplasm of spleen: TYR
Secondary myopathy: ACTA1, ACTB, HT
Secondary osteoarthritis: GZMB, IL1B, TNF, PRG4
Secondary pulmonary alveolar proteinosis: CSF2, SFTPD
Secondary pulmonary arterial hypertension: BMPR2
Secondary sclerosing cholangitis: NOD2
Secretory Component Deficiency: SON
Secretory adenoma of pituitary: RSPO2
Secretory adrenocortical adenoma: CYP11B1, CYP11B2
Sectoral retinitis pigmentosa: ABCA4, RHO
See-Saw Nystagmus: RPGRIP1, TMEM231
